# RAMP3

Organism: Homo sapiens
Source: Harmonizome dataset Pathway Commons Protein-Protein Interactions
Set type: interacting protein
Association: protein-protein associations from low-throughput or high-throughput protein-protein interaction data
Measurement: association by data aggregation

receptor (G protein-coupled) activity modifying protein 3. The protein encoded by this gene is a member of the RAMP family of single-transmembrane-domain proteins, called receptor (calcitonin) activity modifying proteins (RAMPs). RAMPs are type I transmembrane proteins with an extracellular N terminus and a cytoplasmic C terminus. RAMPs are required to transport calcitonin-receptor-like receptor (CRLR) to the plasma membrane. CRLR, a receptor with seven transmembrane domains, can function as either a calcitonin-gene-related peptide (CGRP) receptor or an adrenomedullin receptor, depending on which members of the RAMP family are expressed. In the presence of this (RAMP3) protein, CRLR functions as an adrenomedullin receptor. [provided by RefSeq, Jul 2008] (NCBI Entrez Gene Database, 10268)

Genes (9):
- SLC31A2 (solute carrier family 31 member 2)
- CALCR (calcitonin receptor)
- HSPB3 (heat shock protein family B (small) member 3)
- NSF (N-ethylmaleimide sensitive factor, vesicle fusing ATPase)
- VIPR1 (vasoactive intestinal peptide receptor 1)
- RAMP2 (receptor activity modifying protein 2)
- CALCRL (calcitonin receptor like receptor)
- PDCD6IP (programmed cell death 6 interacting protein)
- ADM (adrenomedullin)

Link: http://www.ncbi.nlm.nih.gov/gene/10268
